# interleukin-5 receptor binding

Organism: Gallus gallus
Source: Gene Ontology annotations
Aspect: molecular function
Evidence codes: IEA electronic annotation

Binding to an interleukin-5 receptor.

Genes annotated directly (2):
- IL5 (interleukin 5): enables, IEA
- SDCBP (syndecan binding protein): enables, IEA

Identifier: GO:0005137
Parent terms: is a cytokine receptor binding; is a growth factor receptor binding
